ATP13A4 (Homo sapiens): relations recorded in curated interaction databases

ATP13A4 interacts with HES4 (IntAct) [PMID 20195357]; NR3C1 (BioGRID) [PMID 31182584].